CEACAM5
Homo sapiens, Harmonizome dataset Pathway Commons Protein-Protein Interactions

carcinoembryonic antigen-related cell adhesion molecule 5. Members of the CEACAM subfamily, including CEACAM5, belong to the CEA gene family. For general information on the CEA gene family, see CEACAM1 (MIM 109770).[supplied by OMIM, Oct 2009] (NCBI Entrez Gene Database, 1048)

Link: http://www.ncbi.nlm.nih.gov/gene/1048
Set type: interacting protein
Association: protein-protein associations from low-throughput or high-throughput protein-protein interaction data
Measurement: association by data aggregation

Genes (7):
CD209, CEACAM1, CEACAM6, DISP3, EWSR1, HNRNPM, SELE
